GO term: regulation of dendritic spine development
Species: Mus musculus
Database: Gene Ontology annotations
Description: Any process that modulates the rate, frequency, or extent of dendritic spine development, the process whose specific outcome is the progression of the dendritic spine over time, from its formation to the mature structure.
Identifier: GO:0060998
Parent terms: is a regulation of developmental process
Regulates: regulates dendritic spine development
Child terms with annotated genes: positive regulation of dendritic spine development (72); negative regulation of dendritic spine development (18)
Aspect: biological process
Evidence codes: IBA biological aspect of ancestor; IDA direct assay; IEA electronic annotation; IMP mutant phenotype; ISO sequence orthology; ISS sequence or structural similarity

Genes annotated directly (11):
- Ptprs (protein tyrosine phosphatase receptor type S): involved in, IEA
- Arf6 (ARF GTPase 6): involved in, IMP PMID:16325184; IBA; ISO; IEA
- Sdk1 (sidekick cell adhesion molecule 1): acts upstream of or within, IDA PMID:24449909
- Kif1a (kinesin family member 1A): involved in, ISS; ISO
- Mef2c (myocyte enhancer factor 2C): involved in, IMP (occurs in dentate gyrus of hippocampal formation) PMID:18599438
- Ppfia2 (protein tyrosine phosphatase, receptor type, f polypeptide (PTPRF), interacting protein (liprin), alpha 2): involved in, ISS; ISO
- Fmr1 (fragile X messenger ribonucleoprotein 1): involved in, IMP PMID:16631377; IEA; ISO
- Tanc2 (tetratricopeptide repeat, ankyrin repeat and coiled-coil containing 2): involved in, ISS; ISO
- Cpeb3 (cytoplasmic polyadenylation element binding protein 3): involved in, IMP PMID:24155305
- Ptprd (protein tyrosine phosphatase receptor type D): involved in, IEA
- Disc1 (disrupted in schizophrenia 1): involved in, ISO; IEA

Further genes annotated to more specific terms (82):
- Actr2 (actin related protein 2)
- Actr3 (ARP3 actin-related protein 3)
- Afdn (afadin, adherens junction formation factor)
- Apoe (apolipoprotein E)
- Arf1 (ARF GTPase 1)
- Asap1 (ArfGAP with SH3 domain, ankyrin repeat and PH domain1)
- Baiap2 (brain-specific angiogenesis inhibitor 1-associated protein 2)
- Bhlhb9 (basic helix-loop-helix domain containing, class B9)
- Camk1 (calcium/calmodulin-dependent protein kinase I)
- Camk2b (calcium/calmodulin-dependent protein kinase II, beta)
- Caprin1 (cell cycle associated protein 1)
- Caprin2 (caprin family member 2)
- Cask (calcium/calmodulin dependent serine protein kinase)
- Cdkl5 (cyclin dependent kinase like 5)
- Cfl1 (cofilin 1, non-muscle)
- Crebbp (CREB binding protein)
- Cttn (cortactin)
- Cux2 (cut-like homeobox 2)
- D16Ertd472e (DNA segment, Chr 16, ERATO Doi 472, expressed)
- Dbn1 (drebrin 1)
- Dhx36 (DEAH-box helicase 36)
- Dlg5 (discs large MAGUK scaffold protein 5)
- Dnm1l (dynamin 1-like)
- Dnm3 (dynamin 3)
- Dock4 (dedicator of cytokinesis 4)
- Dtnbp1 (dystrobrevin binding protein 1)
- Eef2k (eukaryotic elongation factor-2 kinase)
- Efna1 (ephrin A1)
- Eif4g2 (eukaryotic translation initiation factor 4, gamma 2)
- Elmo2 (engulfment and cell motility 2)
- Ephb2 (Eph receptor B2)
- Foxo6 (forkhead box O6)
- Fstl4 (follistatin-like 4)
- Grin3a (glutamate receptor ionotropic, NMDA3A)
- Grm5 (glutamate receptor, metabotropic 5)
- Grn (granulin)
- Hdac2 (histone deacetylase 2)
- Il1rapl1 (interleukin 1 receptor accessory protein-like 1)
- Il2 (interleukin 2)
- Itpka (inositol 1,4,5-trisphosphate 3-kinase A)
- Itsn1 (intersectin 1 (SH3 domain protein 1A))
- Kalrn (kalirin, RhoGEF kinase)
- Llph (LLP homolog, long-term synaptic facilitation (Aplysia))
- Lpar1 (lysophosphatidic acid receptor 1)
- Lrp8 (low density lipoprotein receptor-related protein 8, apolipoprotein e receptor)
- Mapk6 (mitogen-activated protein kinase 6)
- Mapkapk5 (MAP kinase-activated protein kinase 5)
- Mapre3 (microtubule-associated protein, RP/EB family, member 3)
- Marcks (myristoylated alanine rich protein kinase C substrate)
- Mecp2 (methyl CpG binding protein 2)
- Mfn1 (mitofusin 1)
- Mfn2 (mitofusin 2)
- Mtor (mechanistic target of rapamycin kinase)
- Neurl1a (neuralized E3 ubiquitin protein ligase 1A)
- Ngef (neuronal guanine nucleotide exchange factor)
- Ngfr (nerve growth factor receptor (TNFR superfamily, member 16))
- Nlgn1 (neuroligin 1)
- Nlgn2 (neuroligin 2)
- Nlgn3 (neuroligin 3)
- Nr3c1 (nuclear receptor subfamily 3, group C, member 1)
- Opa1 (OPA1, mitochondrial dynamin like GTPase)
- Pafah1b1 (platelet-activating factor acetylhydrolase, isoform 1b, subunit 1)
- Pak3 (p21 (RAC1) activated kinase 3)
- Palm (paralemmin)
- Pbrm1 (polybromo 1)
- Plk2 (polo like kinase 2)
- Ppp1r9a (protein phosphatase 1, regulatory subunit 9A)
- Psen1 (presenilin 1)
- Pten (phosphatase and tensin homolog)
- Rac1 (Rac family small GTPase 1)
- Reln (reelin)
- Shank1 (SH3 and multiple ankyrin repeat domains 1)
- Shank3 (SH3 and multiple ankyrin repeat domains 3)
- Slc30a1 (solute carrier family 30 (zinc transporter), member 1)
- Srcin1 (SRC kinase signaling inhibitor 1)
- Stau2 (staufen double-stranded RNA binding protein 2)
- Tiam1 (T cell lymphoma invasion and metastasis 1)
- Tsc2 (TSC complex subunit 2)
- Ube3a (ubiquitin protein ligase E3A)
- Xlr3b (X-linked lymphocyte-regulated 3B)
- Xlr4b (X-linked lymphocyte-regulated 4B)
- Zmynd8 (zinc finger, MYND-type containing 8)
